GO term: decoy receptor complex
Species: Canis lupus familiaris
Database: Gene Ontology annotations
Description: A receptor complex that recognizes, binds and sequesters a specific receptor ligand to prevent it from binding to its regular receptor. May be soluble or membrane bound.
Identifier: GO:0140368
Parent terms: is a signaling receptor complex
Aspect: cellular component
Evidence codes: IEA electronic annotation

Genes annotated directly: part of, IEA (4):
IL22, IL22RA2, TNFRSF6B, TNFSF14
